Gfi1b (growth factor independent 1B)
Mus musculus, TFLink, small-scale evidence

Targets (9):
- Elf4 (E74 like ETS transcription factor 4): inferred by curator [TRRUST]; PMID 29087512, 22158964
- Gfi1 (growth factor independent 1 transcription repressor): inferred by curator [TRRUST]; PMID 15718298, 29087512
- Gfi1b (growth factor independent 1B): chromatin immunoprecipitation assay, inferred by curator [GTRD, TRRUST]; PMID 15718298, 29087512, 27924024
- Meis1 (Meis homeobox 1): chromatin immunoprecipitation assay, inferred by curator [GTRD, TRRUST]; PMID 23308270, 29087512, 27924024
- Rag1 (recombination activating 1): inferred by curator [TRRUST]; PMID 29087512, 22201127
- Rag2 (recombination activating gene 2): inferred by curator [TRRUST]; PMID 29087512, 22201127
- Rcor2 (REST corepressor 2): chromatin immunoprecipitation assay, inferred by curator [GTRD, TRRUST]; PMID 29087512, 27924024, 21606163
- Socs1 (suppressor of cytokine signaling 1): chromatin immunoprecipitation assay, inferred by curator [GTRD, TRRUST]; PMID 29087512, 27924024, 11696536
- Socs3 (suppressor of cytokine signaling 3): inferred by curator [TRRUST]; PMID 29087512, 11696536
